# (–)-Cyclopenol

Organism: Homo sapiens
Source: Probes & Drugs

Targets (7):
- MEN1 (menin 1): biochemical pActivity 4.6
- TGR: biochemical pActivity 4.3
- POS-1: biochemical pActivity 5.38
- POLB (DNA polymerase beta): biochemical pActivity 4.35
- MEX-5: biochemical pActivity 4.46
- KMT2A (lysine methyltransferase 2A): biochemical pActivity 4.6
- KDM4E (lysine demethylase 4E): biochemical pActivity 4.4
